# clathrin coat

Organism: Homo sapiens
Source: Harmonizome dataset GO Cellular Component Annotations 2015
Set type: cellular component

A membrane coat found on coated pits and some coated vesicles; consists of polymerized clathrin triskelions, each comprising three clathrin heavy chains and three clathrin light chains, linked to the membrane via one of the AP adaptor complexes. (Gene Ontology, GO_0030118)

Genes (13):
- AP2A1 (adaptor related protein complex 2 subunit alpha 1)
- CLTA (clathrin light chain A)
- CLTB (clathrin light chain B)
- CLTC (clathrin heavy chain)
- CLTCL1 (clathrin heavy chain like 1)
- DAB2 (DAB adaptor protein 2)
- EPN2 (epsin 2)
- IGF2R (insulin like growth factor 2 receptor)
- NCALD (neurocalcin delta)
- NECAP1 (NECAP endocytosis associated 1)
- NECAP2 (NECAP endocytosis associated 2)
- PANK1 (pantothenate kinase 1)
- PICALM (phosphatidylinositol binding clathrin assembly protein)

Link: http://amigo.geneontology.org/amigo/term/GO:0030118
